PMC4281955 F1
Homo sapiens, Enrichr library PFOCR Pathways 2023

Study: PMC4281955
Set type: genes read from a pathway figure of a published paper
Resource: https://pfocr.wikipathways.org/

Genes (9):
CDH1 CDH2 CDH3 CDH4 FGFR2 MET MMUT TGFBR2 TP53
